Disease: appendiceal neoplasm
Species: Rattus norvegicus
Database: Rat Genome Database disease ontology annotations
Description: Tumors or cancer of the APPENDIX.
Identifier: DOID:11240
Synonyms: appendiceal neoplasms; appendix neoplasm; neoplasm of appendix
Parent terms: is a intestinal benign neoplasm; is a Cecal Neoplasms
Evidence codes: ISO sequence orthology

Genes annotated directly (2):
- Nap1l1 (nucleosome assembly protein 1-like 1): severity, ISO PMID:16794389
- Daxx (death-domain associated protein): ISO PMID:30962504
